cardioblast migration to the midline involved in heart field formation
Danio rerio, ZFIN single-gene phenotypes, by affected structure or process

The orderly movement of a cardioblast toward the midline to form the heart field. A cardioblast is a cardiac precursor cell. It is a cell that has been committed to a cardiac fate, but will undergo more cell division rather than terminally differentiating.

Identifier: GO:0060975
Synonyms: cardiac progenitor cell midline migration; cardioblast midline convergence
Parent terms: is a cardioblast migration; is a cell migration to the midline involved in heart development; part of convergent extension involved in organogenesis
Child terms with annotated genes: cardiac muscle progenitor cell migration to the midline involved in heart field formation (11); endocardial progenitor cell migration to the midline involved in heart field formation (3)
Aspect: biological process

Genes whose perturbation gives this phenotype (5):
- robo1 (roundabout, axon guidance receptor, homolog 1 (Drosophila)): (decreased process quality) s896Tg; twu26Tg + MO1-robo1 ZDB-PUB-110317-47
- s1pr2 (sphingosine-1-phosphate receptor 2): (decreased occurrence) twu34Tg + CRISPR5-s1pr2 + CRISPR6-s1pr2 + CRISPR7-s1pr2 + CRISPR8-s1pr2 ZDB-PUB-180706-3; (decreased occurrence) twu34Tg + CRISPR8-s1pr2 ZDB-PUB-180706-3; (decreased occurrence) twu34Tg + CRISPR5-s1pr2 ZDB-PUB-180706-3; 2 more
- sox32 (SRY-box transcription factor 32): (disrupted) sox32<ta56/ta56> ZDB-PUB-991102-11
- tdgf1 (teratocarcinoma-derived growth factor 1): (process quality) tdgf1<tz257/tz257> ZDB-PUB-130726-15
- vegfaa (vascular endothelial growth factor Aa): (decreased process quality) s896Tg; twu26Tg + MO3-vegfaa ZDB-PUB-110317-47; (delayed) vegfaa<zf1090/zf1090> ZDB-PUB-170224-3

Further genes annotated to more specific terms (11):
cemip2, yap1, rtf1, slit2, gata5, paf1, ccn2a, cdc73, pdgfra, snai1b, ctr9
